Organism: Homo sapiens
Source: Harmonizome dataset DISEASES Text-mining Gene-Disease Association Evidence Scores 2025
Set type: disease
Association: gene-disease associations from automated text-mining of biomedical literature
Measurement: association by text-mining

Genes (413):
PHEX, FGF23, PTH, SLC34A3, CYP27B1, DMP1, MEPE, ENPP1, CYP2R1, CYP24A1, SLC34A1, ALPL, KL, GC, EMP1, CLCN5, FAM20C, GALNT3, BGLAP, SOST, OCRL, CTNS, SPP1, CASR, TNFSF11,
S100G, TRPV5, FGFR1, TRPV6, SLC20A2, FGF7, CYP27A1, ATP6V1B1, PHOSPHO1, IBSP, ATP6V0A4, FGF3, FGF8, DSPP, FGF6, FGF17, FGF16, FGF9, FGF18, FGF22, FGF10, FGF20, FGF5, FGF4, FAH,
LRP2, SFRP4, ALB, SLC34A2, RUNX2, IGF1, TNFRSF11B, CHSY3, ABCC6, FGFR4, ARSJ, ANKH, DHCR7, ACP5, SLC20A1, CUBN, SP7, FGFR3, SLC2A2, REN, INS, PTHLH, CLDN16, FAM20A, SLC4A1,
FURIN, COL1A1, NADSYN1, PTH1R, COL1A2, GNAS, TCIRG1, MGP, LRP5, FAM20B, ALPP, CTSK, CAMP, CLCN7, DNAH8, CRTAP, IL6, CYP3A4, FGF13, DKK1, CALB1, ALPG, GCM2, FGF19, CTNNB1,
AMBN, ALPI, WDR72, KCNJ1, TGFB1, COL10A1, BMP1, TNF, IL1B, FGF1, SDF4, BMP2, ENAM, CA2, XPR1, IFITM5, SLC25A18, IL10, FGFR2, CRP, FGF2, HPD, KHDRBS3, FRZB, CLDN19,
PDIA3, SPARC, SLC17A1, SNX10, PPIG, AGT, MMP13, EPO, IFNG, LEP, ATP12A, GPRC6A, CSH1, ATP4A, EHHADH, CSH2, MSX2, MED1, TNFRSF11A, FGF21, KLB, IHH, C10orf88, IGFBP3, AHSG,
SOX9, NFATC1, DLX3, GNPTAB, GAPDH, P3H1, ACAN, AMTN, IL1A, IL4, COL2A1, EGR1, GATM, CD4, AMDHD1, IL17A, MSTN, B2M, TRPM6, PLEKHM1, DEFB4A, ACE, LRP6, STATH, PLS3,
SKA1, CLCNKB, FOXI1, OSTM1, BMP4, HOGA1, HAMP, FRS2, SLC9A3, OSGEP, GH1, IL2, SLC12A1, MED4, NR1I2, SLC24A5, MAPK3, DEFB4B, GPT, MMP20, ESR1, AKT1, CLDN2, HSD3B7, PCSK2,
BAAT, ASNSD1, SLC4A4, SMAD9, CYP2J2, TLR2, PRKACG, ACTB, CYP11A1, AMBP, PRKACA, WNT16, CP, PRKACB, MMP9, FN1, ADIPOQ, BGN, PPARG, RXRA, ATP2B1, POMC, PAX9, PRL, GH2,
HIF1A, COL4A3, HRAS, NR4A2, PXDNL, PXDN, ATP8B1, SLC26A2, CLDN12, BSND, INSR, NFKB1, SLC26A7, MSX1, PHKG2, SHOX, TGM2, WNK4, F2, AFP, MC1R, MTOR, FGF11, MME, SLC13A1,
AGXT, TLR4, BMP6, CTSB, STX16, ACE2, CLDN14, NPPC, INPP5B, LGALS4, CXCL8, IL5, HNF4A, GGCX, SLC8A1, SLC12A3, CSF1, LCN2, CYP19A1, CYP7A1, ARSL, CST3, OSR2, GRHPR, CCDC134,
SLC9B2, SLC7A9, TGM1, FOS, GHR, NR1H4, WNT1, SGK3, NGF, NRAS, PIK3CG, PIK3CA, LGR4, NPPA, KCNA3, AMELX, METTL21C, PIK3CD, CCR10, WNT3A, CDX2, PIK3CB, BMP7, LEF1, SMS,
TNFRSF25, SLC45A2, COL11A2, ECEL1, CKM, ATP7B, CKB, EGF, WNT10B, SGK1, GALNT8, JUN, SST, ENPP3, CKMT2, CKMT1B, CBLL2, AP2S1, CD8A, CDC73, WNT5A, CREB1, AMN, SLC3A1, CFTR,
ELN, NCOR1, ENTPD2, GJA1, CALCR, TRPV4, S100A6, GHRH, PLPPR3, STC1, ECE1, CALM3, GALNS, PHKA2, DCSTAMP, GPHB5, HPR, GNA11, ABCB11, MYO5B, NCOA1, HNRNPC, MEN1, CALML3, CALML5,
FNDC5, SRC, LEMD3, FGFRL1, MMP2, CALML4, CALML6, IGF2, SLC37A2, DCN, KITLG, ZNF410, ADAM17, NR1I3, PPARGC1A, KLK4, IL13, NT5E, TP53, NPFFR2, SEC23A, ECE2, GCG, MAF, KIF4B,
FKBP10, LCT, FOXP3, TFRC, GDF5, SLC13A5, SERPINF1, TRPS1, UCP1, FDXR, MRTFA, SCNN1G, TGFB3, MBTPS2, ENTPD5, MB, NPR2, GSK3B, SSUH2, SLC26A4, UCMA, APOB, GUSB, SEPTIN4, OSCAR,
SLC13A2, PIK3C3, SLC66A1, BCL2, OCA2, SHPK, AQP2, TMEM174, PKDCC, MBTPS1, OR4C5, IFNB1, GPT2

Gene list: Rickets
A bone remodeling disease that has_material_basis_in a vitamin D deficiency in children which results_in softening and deformity located_in bone. (Experimental Factor Ontology, EFO_0005583)
